Organism: Homo sapiens
Source: DisGeNET, all sources
Class: Neoplastic Process

Score below 0.1, mostly text-mined (6):
- TP53 (tumor protein p53)
- KDR (kinase insert domain receptor)
- LMNA (lamin A/C)
- NTRK1 (neurotrophic receptor tyrosine kinase 1)
- ABCB1 (ATP binding cassette subfamily B member 1)
- TBC1D9 (TBC1 domain family member 9)

Disease: Sarcoma, metastatic
UMLS: C0748505
